Set: hexa
Organism: Homo sapiens
Source: Harmonizome dataset GeneRIF Biological Term Annotations
Set type: biological term
Association: gene-biological term associations from literature-supported statements describing functions of genes
Measurement: association by literature curation
hexosaminidase A (alpha polypeptide). This gene encodes the alpha subunit of the lysosomal enzyme beta-hexosaminidase that, together with the cofactor GM2 activator protein, catalyzes the degradation of the ganglioside GM2, and other molecules containing terminal N-acetyl hexosamines. Beta-hexosaminidase is composed of two subunits, alpha and beta, which are encoded by separate genes. Both beta-hexosaminidase alpha and beta subunits are members of family 20 of glycosyl hydrolases. Mutations in the alpha or beta subunit genes lead to an accumulation of GM2 ganglioside in neurons and neurodegenerative disorders termed the GM2 gangliosidoses. Alpha subunit gene mutations lead to Tay-Sachs disease (GM2-gangliosidosis type I). [provided by RefSeq, Jul 2009] (NCBI Entrez Gene Database, 3073)

Genes (5):
GJA1, GJA5, GJC1, HEXA, HEXB
